# phosphatidylinositol-3,5-bisphosphate 3-phosphatase activity

Organism: Gallus gallus
Source: Gene Ontology annotations
Aspect: molecular function
Evidence codes: IBA biological aspect of ancestor; IEA electronic annotation; ISS sequence or structural similarity

Catalysis of the reaction: 1-phosphatidyl-1D-myo-inositol 3,5-bisphosphate + H2O = 1-phosphatidyl-1D-myo-inositol 5-phosphate + phosphate + 2 H+.

Genes annotated directly (5):
- MTMR1 (myotubularin related protein 1): enables, IBA
- MTMR14 (myotubularin related protein 14): enables, IBA; IEA
- MTMR2 (myotubularin related protein 2): enables, IEA; IBA; ISS
- MTMR4 (myotubularin related protein 4): enables, IBA; IEA
- MTMR8 (myotubularin related protein 8): enables, IEA; ISS

Genes annotated directly: enables, IEA (5):
MTM1, MTMR3, PTPRQ, SYNJ1, SYNJ2

Identifier: GO:0052629
Parent terms: is a phosphatidylinositol-3,5-bisphosphate phosphatase activity
